Transcription factor: RXRG (retinoid X receptor gamma)
Species: Homo sapiens
Database: ChEA3, GTEx co-expression library
Content: the 300 genes whose expression follows the factor's most closely across GTEx samples

Co-expressed genes (300):
NOS1, DUSP26, PKIA, HTATSF1, FKBP3, LRRC20, ACYP2, RTN2, BLCAP, AMOT, PRSS56, CAPN3, SHISA4, UBE2D4, MYOZ3, TMEM38A, DUSP29, NXPE3, ANKRD39, TARS3, CASQ1, BIN1, ST3GAL3, SIX1, YIPF7,
MYOT, MYL6B, LIN7B, CACNA1S, MAPK12, HINT3, FBXL17, MYADML2, MYL1, MYOZ1, DOK5, AMPD1, UQCC6, FBP2, KLHL33, PYGM, DGCR6, CAP2, NDUFA7, TNNI1, EYA1, BTBD1, CACNG6, TMOD4, ANKRD23,
P2RX6, CACNA2D1, MIR1-1HG, SH3BGR, PHKG1, VWA7, STK25, CLCN1, CCDC28B, RYR3, SOX9-AS1, LINC02308, PTGES3L, CACNB1, RPL3L, KCNA7, C10orf71, CAV3, MYLK2, ASB10, MYL11, ART1, LINC01372, KBTBD12, RAPSN,
LINP1, ATP1B4, PLA2G4C, NIPSNAP2, LINC01563, POPDC3, LYRM7, PRKN, ENO3, SRPK3, DUSP13B, ACTA1, TRAPPC9, NDUFS3, PPP3CB, MTLN, CIPC, JPH1, LINC01607, LMOD3, SNRNP27, SNHG33, SLN, SLC8A3, APOBEC2,
TRIM72, NT5C1A, IPO13, MSS51, JSRP1, TNNI2, ZSCAN16-AS1, TRDN, PFKM, COPS4, SMTNL1, SYPL2, ANO5, DIS3L, PLCD4, TAL2, KLHL34, TNNT1, VBP1, SEMA6C, PITX2, LBX1, TMEM201, IDI2, GADL1,
FGF6, VGLL2, CUTC, FEM1A, C22orf39, STAC3, SUCLA2, ADSS1, ADCY2, CACNG1, LINC01634, TNNT3, FNDC5, ETFRF1, VHRT, CKM, LINC00515, NDUFS7, DVL1, SNRNP25, SLC36A2, C14orf39, LRRC39, SLC25A12, SCHIP1,
CHRNA10, EPM2A, PRKCQ, TXLNB, EXOC3-AS1, FXYD1, FAM184B, FBXO10, RIIAD1, LMO1, MYBPC2, VDAC3, PPP1R3A, AKTIP, CA3, CAVIN4, AK1, CCDC43, FXR2, TNNC2, CIROZ, MAMSTR, ASB12, CASTOR3P, TAF12-DT,
PROB1, ZNF853, PGPEP1L, ALKBH5, MRPL57, TGFB2-AS1, ATPAF1, ATP2A1, FZD9, TOB1-AS1, CAND2, MN1, PRKAG3, EEF1A2, NGRN, PRECSIT, LYRM2, MYPN, ALPK3, HS3ST5, LRRC30, RBFOX1, PPP1R1A, FHL3, STRIP2,
PTGR2, ASB16, PINK1, AGL, RPP14, DCAF6, ISCA1, LRRC38, CLCN4, MYBPC1, USP13, KBTBD13, LTAP1, ASB8, CEBPZOS, PGM1, IL17D, NPHP1, RYR1, DRD2, GAMT, ACTN3, PRPH2, MAPRE3, PHKA1,
MNAT1, PNPLA4, SIRT2, B3GALT1, HJV, LINC01854, OBSCN, ZNF32, KCNJ11, ZYG11B, DNAJC19, ZNF423, NTPCR, TTC4, NENF, PITX3, RNF123, NNAT, RGS9BP, SCRN3, DUSP28, PAX7, UBAC1, NEURL1, RBM24,
C15orf61, UQCC1, HBS1L, HAX1, MACROD1, IMMP1L, RAD23A, SCN4A, EYA4, TMEM143, RAB40B, KLHL41, MECR, ASB2, RPP25L, HYAL4, PCBD2, PARK7, MAFA, ATP6V0E2-AS1, PDHX, FSD1L, UBR3, SMARCD3, ASB14,
PYGO1, URB1-DT, FXR1, PCSK1N, TRIM54, STAT6, KLHL40, ABLIM2, SCG5, FSD2, DICER1-AS1, HCFC1R1, TPM3, NUDT3, WWP1, MRPS28, OAZ2, ENDOG, GRSF1, SMTNL2, SPAG7, NDUFAF6, TECTA, KCNQ5, DMAC1
